Fxr1 (FMR1 autosomal homolog 1)
Mus musculus, RegNetwork

Targets (5):
- Cyfip1 (cytoplasmic FMR1 interacting protein 1)
- Cyfip2 (cytoplasmic FMR1 interacting protein 2)
- Dmrt2 (doublesex and mab-3 related transcription factor 2)
- Nanog (Nanog homeobox)
- Nufip1 (nuclear FMR1 interacting protein 1)
